microRNA set: S1PR1
Species: Homo sapiens
Database: miEAA, NPInter mature

microRNAs (59):
hsa-miR-155-3p, hsa-miR-618, hsa-miR-422a, hsa-miR-376b-3p, hsa-miR-378b, hsa-miR-6835-3p, hsa-miR-16-1-3p, hsa-miR-15b-5p, hsa-miR-559, hsa-miR-33a-3p, hsa-miR-548j-5p, hsa-miR-629-3p, hsa-miR-141-3p, hsa-miR-33b-3p, hsa-miR-497-3p, hsa-miR-548h-5p, hsa-miR-148b-3p, hsa-miR-873-5p, hsa-miR-548c-3p, hsa-miR-154-3p, hsa-miR-548d-3p, hsa-miR-503-3p, hsa-miR-548b-3p, hsa-miR-125b-1-3p, hsa-miR-152-3p,
hsa-miR-29b-2-5p, hsa-miR-602, hsa-miR-181c-3p, hsa-miR-548a-5p, hsa-miR-186-3p, hsa-miR-466, hsa-miR-148a-3p, hsa-miR-195-3p, hsa-miR-513a-3p, hsa-miR-487a-3p, hsa-miR-4262, hsa-miR-376a-3p, hsa-miR-1825, hsa-miR-548w, hsa-miR-378a-3p, hsa-miR-1269a, hsa-miR-142-3p, hsa-miR-103a-2-5p, hsa-miR-561-3p, hsa-miR-181d-5p, hsa-miR-378c, hsa-miR-181a-3p, hsa-miR-548i, hsa-miR-223-3p, hsa-miR-1293,
hsa-miR-5590-3p, hsa-miR-370-3p, hsa-miR-181b-5p, hsa-miR-3140-3p, hsa-miR-1911-3p, hsa-miR-29a-5p, hsa-miR-4275, hsa-miR-424-5p, hsa-miR-340-5p
